Set: LINC02215
Species: Homo sapiens
Database: Enrichr library lncHUB lncRNA Co-Expression
Set type: genes whose expression correlates most with the named gene across public RNA-seq samples
Resource: https://amp.pharm.mssm.edu/lnchub/

Genes (100):
MZF1 SPANXN1 PROP1 EXOC2 ZNF446 OR4K2 PLAC8L1 OR5AS1 PCBD2 POLN UQCRQ CCDC159 GOLGA8F PZP COQ6 SLC35G4 FBXL8 NOL3 IL18BP SPATA3 OR2AP1 SPANXN2 GARIN1A LENG9 MORN1
ALG14 ARFIP2 PLA1A WBP1 GOLGA6B MLPH OR52B4 RAB24 NOXRED1 RWDD2A TMEM210 SLC35G3 NPIPB7 APBB3 TRIM36 TRPT1 TBC1D26 OR9Q1 SGSM3 CYLC2 CREB3L4 COPG1 SERF2 SLC35G5 TAAR5
CLK4 GMPPB TIGD6 TMEM175 CCDC125 INO80B-WBP1 OR4P4 PEX10 HMGXB3 OR2B3 FOXD4L1 NDUFA2 CERS4 PLA2G12A SLC25A45 H4C7 SPDEF NME3 CBLL2 FAAH TEX54 CAMP SRA1 NEK5 GDF9
NFILZ FAM169BP DENND6B GJD4 PRSS37 DEFB118 GOLGA6C RNF215 MTERF2 RABEP2 GREM2 MRPL41 CATSPER3 PET100 PHPT1 ERGIC1 TRIM3 OR1A1 DAOA TMEM225 FAM221B GOLGA6D CST8 OR5W2 SIL1
